Autosomal dominant striatal neurodegeneration
Homo sapiens, Orphanet rare diseases and associated genes

An adult-onset movement disorder characterized by bradykinesia, dysarthria and muscle rigidity.

Identifier: ORPHA:228169
Parent terms: is a Rare parkinsonian syndrome due to genetic neurodegenerative disease; is a Rare parkinsonian syndrome due to neurodegenerative disease

Associated genes (1):
- PDE8B (phosphodiesterase 8B): disease-causing germline mutation(s), PMID:20085714
